Organism: Drosophila melanogaster
Source: FlyEnrichr library GO Biological Process GeneRIF Predicted zscore
Set type: genes predicted for the term from their co-expression with genes already linked to it

Genes (17):
- Ada3 (transcriptional Adaptor 3)
- alpha-Cat (alpha Catenin)
- Bub3 (Bub3)
- Caf1-55 (Chromatin assembly factor 1, p55 subunit)
- Cbp80 (cap binding protein 80)
- Cep135 (Centrosomal protein 135kDa)
- CtBP (C-terminal Binding Protein)
- egg (eggless)
- FLASH (FLICE-associated huge protein)
- gammaTub23C (gamma-Tubulin at 23C)
- Grip75 (Grip75)
- HDAC1 (Histone deacetylase 1)
- Hel25E (Helicase at 25E)
- pnut (peanut)
- Prp40 (pre-mRNA processing factor 40)
- Utx (Utx histone demethylase)
- wls (wntless)

Gene set: regulation of G protein-coupled receptor signaling pathway (GO:0008277)
